# Neurodevelopmental disorder-craniofacial dysmorphism-cardiac defect-skeletal anomalies syndrome due to 9q21.3 microdeletion

Organism: Homo sapiens
Source: Orphanet rare diseases and associated genes

Associated genes (1):
- HNRNPK (heterogeneous nuclear ribonucleoprotein K): role in the phenotype, PMID:26173930 PMID:24501764 PMID:25348648

Identifier: ORPHA:352665
Parent terms: is a Neurodevelopmental disorder-craniofacial dysmorphism-cardiac defect-skeletal anomalies syndrome; is a Partial deletion of the long arm of chromosome 9 syndrome
